thiosulfate transmembrane transporter activity
Rattus norvegicus, Gene Ontology annotations

Enables the transfer of thiosulfate ions, HS2O3(1-), from one side of a membrane to the other.

Identifier: GO:0015117
Synonyms: thiosulphate transporter activity
Parent terms: is a sulfur compound transmembrane transporter activity
Aspect: molecular function
Evidence codes: IBA biological aspect of ancestor

Genes annotated directly (1):
- Slc25a10 (solute carrier family 25 member 10): enables, IBA
